Compound: ranitidine hydrochloride
Species: Homo sapiens
Database: DSigDB
Evidence: approved drug, PubChem bioassay activity

Targets (2):
- ABCB1 (ATP binding cassette subfamily B member 1)
- RAD52 (RAD52 DNA repair protein): AC50_uM 11.76 uM
